Transcription factor: BACH1 (BTB domain and CNC homolog 1) (part 1 of 2)
Species: Homo sapiens
Database: TFLink, small- and large-scale evidence

Targets (7083):
IRF2BPL, PAK1IP1, TMEM178B, R3HCC1L, TMEM60, NKD2, NDUFC2, TRIM9, TANC1, TSPAN15, ADCY2, EZH2, GUSB, BCL2L11, PARD3, LPGAT1, PIGU, PTPN7, HRH2, FIGN, IL15RA, SAFB, CEMIP, SNTA1, CBX3,
GNE, ZMIZ1, NUSAP1, MIF4GD, FASN, NELFB, ZNF135, PLLP, GSR, C22orf46P, H2AC6, TMEM198, MYBL2, PCSK5, ZNF696, LENG8, CFDP1, SUMF2, AHCYL2, SLBP, YWHAE, ERC1, VDAC1, ZNF316, PARD6A,
MPV17, BRD2, NCR2, MRPL34, RELL1, ARHGAP45, ZNF513, ESAM, ZFP69B, ENPP1, ATP11A, HUS1, RBM24, PDS5B, MRM1, ARHGEF3, PSMB6, CELSR3, BMI1, RAB11FIP4, SPDYA, ZFAT, SLC7A6, SURF4, UAP1L1,
ATP6V0A2, CDC16, SUMO2, SLC7A2, NOTCH2NLA, USP19, GUCY1A1, PIGV, H2AX, ERICH6B, SIVA1, RAB3IL1, MRPL21, RIMKLA, VCPKMT, GADD45G, MRPS17, GPX3, CHAMP1, STAG1, GALNT17, VMA12, BEST1, PEX10, DGKH,
PARP16, ALG6, KRT13, ARMC5, LCOR, ARSJ, CUL9, POLB, NAMPT, GPR39, ALAD, ZNF442, FHDC1, ARFIP1, SLC25A1, IRAK4, FHIP2B, ACACA, PRKRA, COG1, SCD, UNC50, MOB3C, CREB3L4, ATAD2,
RAD23A, XPA, DHCR24, TLCD1, CUX1, KANSL1, SOX1, ZNF33B, ISG20L2, SPNS1, PGBD2, FIBCD1, LPAR2, PPP3CC, CCDC124, ME1, RPL28, APRT, CYP4F11, CFAP276, MYH9, LOC112694756, MCM5, IMMP1L, TARS1,
TMEM38A, MAPK6, HNMT, TSEN15, PRDX6, EEF2K, TCF25, GALNS, ST3GAL4, BNIP2, GMNN, OIP5, SLC12A7, PPP1R9B, ELL, GFI1, CNDP2, VPS36, PRH1, TRMT61B, CD68, ILF3, ETS1, UBFD1, GNB1,
ADAMTS19, CTSD, ARFGAP2, RHOA, WASF3, SMC5, CCDC150, POLR2B, OTULIN, KRABD3, HMGN2, POFUT1, EEF2, ATRIP, HSD17B4, ZNF329, SEC24C, PNPLA7, TRAK2, TFCP2, WRNIP1, ANKRD63, KIAA1191, LRRFIP2, SLC66A3,
CYCS, OGFOD1, EXOC6, GNA14, MTFP1, GLIPR1L1, C8G, VARS2, KIAA0319, VAV3, MTERF3, RANBP6, FHOD1, ABI2, BHLHE23, MRPS35, CNIH2, PACS2, OSBPL11, C16orf46, CTBP2, RPS19, MLNR, EMC1, GATM,
PHKB, POU3F3, NDUFAF7, TGOLN2, SPTSSA, RPS15, ZNF622, BTF3, ZNF7, AIP, RPS2, PPAT, PLIN3, TCEA1, XYLB, ADCY3, SZRD1, ACTN4, ALG5, SAAL1, CLCF1, CSNK1G2, PPP2R5B, GLIS1, NAB1,
ISLR2, MEF2C, BLOC1S5, ZNF3, GTF2F2, CFAP61, PATL2, SMTNL2, SLC33A2, NABP1, H3-3A, DUS1L, ISCU, MRPL20, ABCA7, SPATA18, CCT3, ZSWIM8, ZNF346, SKIDA1, CYC1, POGLUT3, UBE2W, HSDL1, ANKLE2,
FBXL3, NEURL2, C2CD2L, METTL13, PPDPF, ATP6V0C, SARNP, SLC7A11, GPR68, KLF16, DHRSX, NOL6, EXOSC9, KCNAB2, LTAP1, CEP85, PAIP2B, SSBP2, PCID2, SFT2D1, BFAR, NUP62, PGAP6, GEMIN6, ZNF398,
UQCRQ, ZNF816, LMTK2, RALGAPB, SELENOS, SORCS2, SLC27A2, OGFR, PCNA, TM7SF2, SLC27A4, PPP1R15A, PSMC5, ZNF583, EXOSC6, SLC25A10, VTN, HSPG2, SPG11, TOR2A, NOAZFP, RNF220, NFU1, VPS26B, FOXA1,
MZT2B, TENT5A, SERINC4, KNTC1, TRMT10C, ZNF791, C21orf91, HAUS5, RIBC1, ZNF350, EHHADH, CLEC2L, F2R, PAPOLA, NDUFB10, ABCF1, TOM1, HSPE1, TLCD3A, RABL6, PIAS2, TRAF7, YTHDF1, ZFP36L2, NADK2,
SPIRE2, ADAM17, SETDB1, POLI, RASSF4, SPAG9, TAGLN, DNAAF9, IPO13, F2RL3, PPRC1, SPEN, EIF4A2, BTG2, TOP6BL, WDR90, AASS, CXCL16, AP3S1, ZNF620, PSMG2, GRIN3B, ASCC3, FZD5, FCHO1,
RNF168, VIM, ZC3H12A, DRAXIN, IQCH, SSH2, RSPH3, TLCD4, SCGB2B2, RLF, MTSS2, RNFT1, MINDY2, HLCS, SNAPC3, GALK2, SS18, SLC10A7, LPAR3, DCAF16, TRBV14, SEL1L, EMG1, LAMTOR2, ECD,
KYAT3, CARNMT1, TGFBR2, ZNF594, TTLL4, CDC45, DZANK1, SCAPER, TRABD2B, KDM3B, NCOR2, PRRX2, SHBG, BSX, KRT10, LGR5, PRKCQ, BFSP1, NUBP1, MRPS15, UBALD2, LMNB1, ARF6, MOB3A, MAFG,
NEMP1, SERBP1, CROT, ZNF789, LEPROTL1, LRRC59, ILK, RCAN3, PIEZO1, AP2S1, DHX8, KRIT1, ZBTB45, ZSCAN31, GPC1, DEF6, SLC7A6OS, PIN1, P3H4, TOR1A, ERH, EID1, PGBD5, TRIM33, CADPS,
CFAP53, CCT6B, MKS1, MAT2A, KRTAP2-4, FMNL3, SRCAP, NKX2-2, NSD3, STIL, PRSS27, SEMA6A, LASP1, ZMYND10, FAM161A, ZBTB12, MRPS11, CCRL2, CRKL, AKT3, KCTD5, CSF1, ZC3H3, GLUD1, TMEM200B,
RRAGA, MTOR, WHR1, DPY19L1, DAPK2, TTC9C, HILPDA, PABPN1, PBX3, ATAD5, COPS2, ELAC2, LIMS1, CRACDL, ETV7, EPN1, HPS6, MAN2C1, TMUB2, PXK, RCE1, SWSAP1, MAP3K13, DDR2, ZCWPW2,
KCTD8, CCPG1, IL17RC, ASAP1, SGSM2, ANKRD39, TRIM6-TRIM34, RNF2, MFAP3L, SUSD4, ZMYND19, THSD8, SPATA2L, ZDHHC14, SCYL3, CHAF1A, RPS6KA5, MERTK, NFATC2, NRP2, RPL26, IMPA2, COPG1, SOX6, ANKRD23,
TBX6, MIS18A, MRM3, PADI2, EIF5A, SNX25, ATF7, EFNB2, MICAL3, WNT2, DSCC1, SCAF11, MARK4, WFDC2, BRI3, SLC24A1, CYBC1, MYEOV, ERCC6L, ZBTB11, KCNQ4, TMEM203, LGMN, GSK3A, UGT8,
UBE2E1, NOP53, SAMD5, EVC, ACO1, ENTPD7, LRWD1, RUVBL1, GTF3C6, BRD4, KCNA4, KCNG3, YIF1A, SCD5, UNC119, SCML2, CHSY1, EIF5B, STX16-NPEPL1, RBM15B, MAGOHB, FAAH, COX15, FLYWCH2, STX1A,
ZKSCAN7, TPRN, URGCP, ABCB11, PKIA, PSMG1, TAX1BP3, ZMYM4, PRR3, DNAAF10, RAC3, TPD52L2, YWHAH, SCYL1, ACD, TEDC1, ABCC3, TNS2, DNPEP, PFN3, CCND1, ERGIC1, TFDP1, MRNIP, MPST,
UTP14A, DNAJB11, TRAFD1, TEAD4, VWA7, ZNF45, CALCR, SETD3, ETV2, SNF8, C19orf44, DDX27, SLTM, CHUK, CYB5R3, TMEM267, CDCA5, AK4, MFSD1, SLC6A9, HIGD2B, FKBPL, SLC25A3, PRR36, TMEM200A,
C11orf71, NFAT5, RNF180, ITIH5, USH1G, CARD8, EFHD2, TBC1D9B, ATG10, AKAP7, RALY, CDO1, GAB2, DYRK1A, FAM50B, STK10, RANBP2, MALT1, DCAF11, BAG6, N4BP2, HDIP1, MOSPD3, UQCC1, SEC14L5,
DLGAP4, G3BP1, GPRC5C, NPC2, CDK11A, CSNK1E, SHOC2, SKP2, GTPBP3, CHDH, DNAJB2, MAP1LC3B, PCDH8, GRK2, NMRK2, MTUS1, SCCPDH, INTS3, ZBTB35, CNOT10, SS18L1, BCL3, ENTPD6, NSL1, HSPA9,
E2F7, SOS2, GNA13, PLD3, MTERF1, CRYBG3, OXSR1, COA5, NOTUM, LCTL, USPL1, SPTAN1, LRATD2, ABHD14A-ACY1, FN3K, EFHC1, ENDOV, B4GALT5, HNRNPL, RNF151, DRAM1, STARD7, CLTC, SEC23IP, ATG12,
TMTC3, THOC1, INF2, CCNG2, TBCC, ZFPM2, SMIM15, CACNA1G, TMEM237, HLA-F, ADAM9, PSMA4, CALU, EPHB1, POLE, HACD1, UBE2S, UCP2, VDAC2, BARHL1, EXOC6B, MAP7, ZNF790, MON2, CFAP96,
PPP3R1, PAX2, KLHL5, DCAF6, HS3ST2, PIM3, ZNF829, MAP2K1, C6orf132, TMEM87B, PTGR1, PTK6, C1D, VPS35L, OSER1, DLX5, NEIL3, C6orf62, NHEJ1, GOT2, METTL3, TMC7, TP53BP1, ALKBH8, ZNF426,
HDAC6, FGF3, ZNF302, C6orf89, MAPK8IP3, QKI, TAF9, FLNB, DNAH9, KMT2C, LMBR1L, CSMD2, ZNF75A, ZBED5, NEK8, KCNN1, FMO4, P3H1, C17orf58, VMA22, EBP, GCAT, PTS, DYNC1I1, IKBKG,
KIAA1586, ESS2, GIPC2, SNUPN, SLCO4C1, ZC4H2, DLD, TRIM67, TOP2A, B4GAT1, RNF216, SGK3, LAMB2, FUBP3, CAMK2N2, GATD1, STX18, ASPH, FZD10, ANAPC2, SPAG16, GYS1, BCKDK, LRRC24, EAPP,
HTD2, ZNF598, RBPJL, AMIGO1, NDRG3, ANTXR1, PIP4K2B, TMEM272, C1orf21, TAFA2, JPH3, GPN1, ASAP2, CDH2, MAP4K3, RGS7, NDUFA6, LYSMD4, AURKA, SEPHS1, APPBP2, PIR, HMX1, TCF12, ABTB2,
CD226, CCDC18, ZNF540, MTG2, EMX1, ADNP, DEK, FUT8, APPL2, NDC80, TMEM175, RANGAP1, FBH1, RANBP10, TSN, KLF3, PTCHD4, TXNL4A, NT5DC1, SQOR, C9orf85, LRRFIP1, H2AC11, ADARB1, GHRL,
WNT2B, ARRDC2, XRN2, GADD45A, HPS3, CDC42EP2, GLOD4, IER3IP1, ANXA11, INTS11, PPIL2, MGAT3, PRDM12, ZNF234, GLRX, MRPL42, GMEB2, CAPN5, AMT, TMEM186, ZDHHC24, VIPAS39, CNN2, KCTD11, LONRF1,
BOD1L1, EFHB, PRMT9, EVI5L, EPM2AIP1, KCTD20, CLYBL, C3orf70, LRRN1, STRADA, SRSF11, RTN3, SNX8, DECR2, PYY, DDIT3, NUMA1, IGFBP3, SEC13, RAD52, FNBP4, OPLAH, SMYD4, INSR, SSBP1,
PLCD3, RNGTT, PAWR, DDX42, TMED3, ANAPC11, LEMD3, ANG, PRDX1, ZNF697, CDH22, SLC35F2, DAD1, PKD2, BTF3L4, NPAS2, HECTD1, CNOT6L, APBB3, CDYL, RPL23A, SLC35E2A, ASF1A, EXOC2, ELP6,
ADSL, ADGRV1, PTBP1, CAB39, PTGFRN, IFT56, CORO1B, MGST1, ZNF860, ZNF212, FAM111A, MECR, ZC3H15, PMS1, CLDN3, PSME4, RND1, TPCN2, ADPGK, NRXN2, NCR3LG1, DDX51, SCRIB, MAP4K1, MIS18BP1,
IL1R1, ZNF180, WDR1, NYAP1, CATSPERZ, CD72, ATP11B, RILPL2, TRIB3, USP37, NLE1, STYK1, AGL, LPIN2, PARP1, TIMM17A, MLLT10, KATNBL1, SLC22A4, SYNRG, SEMA7A, TRIP11, PXN, AP5B1, PDZD9,
DDHD1, ATRNL1, TLE2, IQCN, HM13, FAM135B, CSDE1, ODAD1, CAP1, PCIF1, MAPKAPK5, TUBGCP3, PCGF3, NME1, MLLT3, FCF1, CACNA2D4, CFAP210, ZC2HC1C, HNRNPA3, RPL22L1, UBE2K, PSMG4, SLC1A1, NDUFAF5,
ANAPC10, YOD1, FAM174B, TRIM37, PROKR2, TPM4, PRIMA1, CDKN2AIP, DDIT4, AFF1, RNF11, RXYLT1, THAP11, DNAH2, GRAMD4, RNF166, PA2G4, ANAPC16, TAPT1, MRPL57, PHF13, DVL2, TOR1AIP1, DMXL2, SPEG,
PIGP, USP31, TRIM25, MYL5, PKM, TMEM219, SCIN, ERCC6L2, HACD2, HIVEP1, SPTLC1, DOCK3, BTBD10, STMP1, PTCD2, EEF1A1, SF3A2, ALG11, ICAM1, ZNF57, POLR3D, NFX1, MTX1, GNAT2, SNAP47,
ZNF621, HOXA6, ZNF823, RAB3D, UBR2, RUMY1, ZNF837, SLC5A3, TBX10, CFAP418, SELENOW, NDUFS7, ANXA5, MAP3K1, COMMD6, RPL18, MED4, CFL1, ICE2, TAF2, ZNF84, CDCA3, CCDC107, TRAF2, HSD17B14,
LCA5L, ELP5, TMEM161A, UPF3A, GPCPD1, NAA15, ANGPT1, OTUD6B, SOCS6, EIF4H, RPLP2, GZF1, MED25, GTF2I, MFF, NRAS, IL5RA, AKAP13, XRCC2, CKLF, ULK3, ANKS1B, HSP90AA1, TCF7L1, GID4,
WDR93, TM6SF1, TANGO2, RFC4, ENY2, ABCA1, DISC1, ARL8B, RBPMS2, UBAP2, TCP11L2, PDCD7, C1QL4, EPB41L2, ANKS3, GOPC, DSE, TENM3, NUP42, FBXO48, ATF5, GLI4, DLG5, DOC2B, CDC14B,
IARS1, MR1, ZNF564, SLCO2B1, ZFYVE21, SEMA4F, NFE2L1, RNASEH1, NDUFAF4, SLC13A5, MEST, ZNF880, GLT8D2, UEVLD, UCKL1, PRR7, CCDC85C, RPL37A, EEF1AKMT3, ZFAND4, TMEM134, SERGEF, NTPCR, CTPS1, MPZL3,
ZFP91-CNTF, DCP1A, ANTXR2, ZNF292, NUP37, PRDM13, DUSP22, LSM7, EPRS1, PDP1, GNB1L, MYOD1, USP8, WBP4, MON1B, PACS1, ARL2-SNX15, PSMG3, YME1L1, DOK1, TMEM214, RHOU, GSX1, NENF, ITPR3,
PIWIL4, UQCR10, ATRN, AKAP11, CTDNEP1, TRAF3, TEC, PIH1D2, GTF2H3, IFFO2, SOWAHC, APOLD1, DENND11, CAMK2D, VAMP1, SNX4, DTX1, CLOCK, EIF4G3, MATCAP1, LIN7C, RICTOR, GIPR, CIZ1, PDE1B,
TERT, PANK4, GAS7, TCF7, SYN1, BAG4, MIDEAS, SPRED3, CDCA8, PGAM5, COTL1, EXT2, DHDDS, RDH12, GRM2, CCDC174, PPP1R26, SHMT1, SLC9A5, IER3, SH3PXD2A, GNA12, MRPS7, RBM18, PPFIA4,
PPARGC1B, NLRC5, AJUBA, TLCD2, SP8, GALK1, ZMYM3, FBXO16, SSNA1, MICU2, PPARA, OSTF1, SUCLA2, SNTG2, TTC27, NPLOC4, PPIL4, CDK11B, ZNF223, APIP, RNF130, RFXANK, IFT88, DAZAP2, CXCL3,
PFKFB4, AOPEP, CCDC66, PPOX, SNTG1, RHEB, RNF112, RAB42, CEACAM8, RPL17-C18orf32, MNT, C5orf24, CERS5, PABPC4, RNF39, TTPA, NALF1, DGLUCY, UBE2R2, ZBED11, FAM219A, GLI2, OR4K17, RABAC1, CIC,
MRPL54, CCN3, NUF2, PIGM, TFEB, WNT5B, CAPN7, TXNDC17, ABHD18, HIF1A, TMEM205, LRIF1, TSPAN13, ANXA1, NOC4L, MAB21L3, GLRA1, LTN1, ZDHHC4, PYCR3, TRAPPC2B, ZNF783, CNOT9, MIER1, ATP5PD,
ZHX1, MAST1, NUDT2, IRF3, DHX37, UBAC1, MBIP, PIGBOS1, CIAPIN1, TTC33, AMFR, STAC, BOLA1, S100A2, ARF4, PURB, MSANTD3, RNASEH2A, TMEM144, ZNF169, DHRS7B, TKFC, CHCHD3, RAP1B, ZNF684,
ANKRD29, TSGA10, AHNAK, CCDC33, PREX1, DIP2B, CFL2, ANKRD1, MAPT, CDV3, DUSP4, SEC22A, ABLIM2, ENTPD5, TMCC2, NCK1, STRN4, NCDN, SEC61A2, NEBL, ANKRD33B, CHURC1-FNTB, FBXO28, MAP3K8, INTU,
DPYSL5, EGR4, TEX19, FSD1L, SLC22A5, OTUD5, EIF3M, CCDC69, SMAD3, ANKRD16, UPF2, N4BP3, NAA80, TACC3, MGST3, CYP7B1, POU3F1, PRMT7, PLA2G6, DLAT, SH2B3, CERK, ZSCAN32, PRRC2A, MCRIP2,
OGFOD2, SH3D19, ISX, RBFA, BORCS8, SLC30A6, NOTCH1, UBE2G2, DNAJA1, DNAJB6, SKI, FBXW7, CPSF3, COX7A2L, MTARC1, ETFB, COBL, HES5, FKBP10, FAM174C, CAPRIN1, UBE2E2, FBXO4, SRP68, KATNAL1,
FBXO8, BRINP1, RPS6KA4, NUDT13, KBTBD7, C10orf53, PPP1R12C, CLDN4, MSMP, SEC11A, SRP9, SALL1, SPIRE1, EYA3, UBN1, MDM2, ALKAL2, H2BC5, TCEA2, GPR108, LRRC61, RNF111, SIRT1, BLOC1S4, ZNF335,
RPP40, PSMA1, LBH, RPS25, TJAP1, MTG1, KMT5C, ACVR1B, UBA6, UTP4, CBFB, TMEM140, NCAPH, HSPA1L, SH2B1, PIGG, AKAP19, OTUB1, MAD2L2, GTPBP8, ANKUB1, COLGALT1, HSPE1-MOB4, METTL1, SEC14L1,
GJA3, RFESD, WDR62, USP34, ZNF280D, MIDN, TYK2, DET1, LRP12, CISD1, CYFIP1, ISM1, LYSMD1, RND3, RTN4, ZNF224, MPG, ARPC5, AVPI1, BMP8B, LIG4, CACNG8, RNF144A, EIF2AK4, GSTA4,
ACAP3, ZDHHC7, PSMD3, PRKCG, DPP7, RHPN2, UAP1, STARD9, FRAT2, SYCE2, WDR45B, SERPINB5, MTA2, GPAT4, LSM14A, WDR43, GNAS, TRAP1, ZNF141, GEMIN8, COPS7B, UBE2Q2, PIP5K1B, ZYX, SLC16A3,
CNOT3, PTCH1, NR2C2, MDH2, COX20, ZBTB24, DNAJA2, GALC, HSP90B1, ANKDD1A, CHST2, TSEN54, TNK2, BACE1, ZNF326, TRMT5, KLHL36, EFNA5, ZNF276, NUFIP2, TIMM21, TMEM164, NRG2, APBA3, WASL,
SPRED2, SMG7, SKA3, NOL11, VCPIP1, TNRC6B, CENPK, DHRS13, RHBDF1, MRPL58, RBM17, KANK2, SMIM12, CEMP1, P2RY8, CLASP1, RAD23B, MRPS31, TNFAIP3, BCORL1, LRRC7, CCDC80, ZBTB38, NPTN, RGP1,
KAZALD1, PLEKHG1, DNAJC13, NRL, ESRP1, HPRT1, GPBP1, JOSD2, POLR2K, FICD, RFFL, IL17RD, LIN37, ZBTB39, PRR5, ITGB7, MRPL47, EIF1AD, COXFA4L2, SEC22C, HES4, ECI1, SLC16A5, TRMT10A, YIPF3,
SLC6A6, SPINDOC, HNRNPC, RAB11A, CSTF1, VPS28, EXO1, MTSS1, GPS2, ALDH1L1, NOP58, DAGLA, GEMIN4, PEX39, OPA3, BLVRA, HIBCH, AGPAT3, SH3TC1, CRIPAK, SPSB3, COX5A, CAPN2, CEP95, CISD3,
FYN, CARMIL3, NPC1, SPDL1, ARHGAP4, CD9, MCM3, KHDRBS1, ZFTRAF1, CCDC9B, YIPF7, ZGRF1, ZDHHC3, POGK, DDX39B, ZSCAN21, SLC25A29, SLC35F1, CLN6, SIL1, BAX, IRF4, TMED2, KMT2D, SLC6A3,
EPB41L4A, OSBPL6, NARS1, MXD4, NAIF1, AP4B1, CACNB2, ESCO1, SERHL2, BRPF3, ZNF286A, NCBP2, GANC, THAP8, MRRF, SBF2, RPL31, TIPE1, GNL3, TPST1, MSANTD4, HLA-B, CNP, NABP2, CDK5,
SP3, SLC35A3, ADORA3, RAB5A, RSL1D1, SHISA3, C1QL2, PTPDC1, ZNF438, FOXF1, UBAC2, PRKG2, KCTD14, USP48, TIMM50, CFAP52, EP400P1, AK2, TMEM259, MTHFR, GSTK1, CALCOCO1, NUP50, CC2D1A, SLC7A7,
GPR37, ZNF713, CMTR1, B9D2, LRP3, CEP43, PSMA5, CPNE2, TEX22, CKAP2L, KCTD19, POLR2F, PGBD4, CLCN3, CXXC1, DIDO1, CCNA1, USF1, KLRG2, SFR1, FDPS, RGS17, PTER, CCDC171, TCP11L1,
DELE1, EXOSC4, AMHR2, VAPA, MNS1, PSMB4, CSNK1G1, KMT2B, ZSWIM6, PAPPA, MEPE, TRIB2, OPRL1, SIK3, TLE4, TDP2, SLC16A6, SHC4, PRRG2, ING5, XXYLT1, HMG20A, PTCD1, RBM39, WNK2,
NDUFB5, PGS1, ANKRD31, HDLBP, RFX7, GFPT2, CDC50A, FANCD2, LRR1, TMEM271, COL12A1, CEBPZ, USP51, ZWILCH, CEP63, SPHK2, TCF20, SKA1, PSMB1, UNC80, DYNLT4, ZNF497, S100A11, ARAP1, EBF2,
YJU2B, MRPL30, ANKRD37, MBTD1, BORA, EML6, PRRT1, ITPK1, CLK3, TMEM35B, SGK2, GMPPA, TPD52L1, EIF3J, KMT2E, CDC25C, EBPL, STRIP1, CCNB1, CETN3, XAB2, PAPLN, ZG16B, EEA1, BRD9,
PRDX5, LNPEP, PTPN9, CD320, ZNF41, LIMD1, ZNF148, SYNJ2, CCP110, INTS14, ERRFI1, ZNF655, AP3B1, ZBED1, CARS2, SATL1, H2AC4, KCNK13, TIGD4, API5, PPP1CB, TPT1, RPL39L, MTRNR2L1, PSMC2,
HIBADH, RPS8, ACOX3, TASOR2, RUNX3, FOXRED2, CREBBP, VAMP3, STK3, KCND3, AMD1, GFUS, RAB35, IL17C, PPIL3, FBXL5, CALM3, TMEM38B, NIBAN2, FAM89A, ST13, ZHX2, AAGAB, CCDC25, CRACR2B,
FAM227B, STX11, ATP6V0A1, SYT3, KCTD2, LRRC28, EGLN2, RPL4, TSPOAP1, DPYSL2, ATP8A1, ZFYVE9, SMG5, ISOC1, FADS2, NAXD, RAB4A, PITRM1, F8, TAAR9, POLR2C, ARHGAP26, ZNF362, CYB5R1, CHST15,
FDXACB1, TMEM117, CASP9, TFG, NCAPG2, CPED1, TMEM62, RARS1, PITPNB, ZNF775, CLPB, C19orf73, MTERF4, MYBPC1, DYNC1H1, MRPL38, PIGN, ZNF8, HMOX1, TTC7A, PLSCR3, NCSTN, C10orf67, COL19A1, TECPR1,
RBP7, JAG2, TAF1, VGF, C18orf54, ZFX, TAOK1, DTWD1, SPTLC2, GCKR, IDUA, B2M, TMC6, TIGD1, WDR87, GFY, GSTO2, NPTX1, C15orf40, PRKACA, TJP2, CXCL14, MPIG6B, USP30, TMEM168,
COL5A1, ABCB6, VMP1, GABARAPL1, FAM171B, RABGGTB, RPAP2, NBL1, MAS1L, KCTD7, SRGAP1, FZD8, SLC25A48, GNB4, ZNF786, NLGN1, KANTR, SMARCD3, CAPG, DNAI1, FUNDC2, RAB39A, PUS3, KCNC3, GINS4,
NAP1L4, RIOK1, IQCC, BIRC3, TICRR, NECTIN1, RBBP7, POU4F1, PHETA1, PPCDC, MBLAC2, SMARCA1, TCF15, CD99, SEC31A, PI4KA, INSM2, SLC25A6, PPP1CA, ATP6V1G1, SDHAF4, PPP6R3, CORO1C, LRP8, CTNNBIP1,
TIGD6, MASP2, ACP1, S100A6, CYB561D2, FBXL14, SIGLECL1, PARP2, RAD18, BCOR, TUBB2A, CARMIL2, TINAG, ZNF551, ST7L, MICOS10-NBL1, SLC2A10, SHC2, FBXL15, VARS1, COX5B, DCLRE1B, DAGLB, CIRBP, COL27A1,
WASHC4, BHLHA15, MAGIX, PRDM14, POU3F2, NICOL1, EIF2A, KIF1A, MCUB, ACER2, MTMR14, BBIP1, YKT6, TBX1, PLCG1, DDHD2, DNAJC3, NAA30, ADK, OR4E1, ZFP91, IGF2BP2, NMUR1, SLC19A2, NDUFAF3,
GCFC2, DOT1L, MISFA, FHIP1A, LDHD, UST, DNAI2, GIT2, UBR3, INO80, NWD2, RAB39B, PARD6G, PPP5D1P, FAM78A, FLNA, NUDT6, DHX35, TMCC1, CPEB4, PDE6D, NAA38, NOL3, RNF214, ENSA,
NGF, RAB40C, MSMO1, CORO2A, CCNE1, EBI3, BLTP2, ATP6V0D1, CAB39L, KLC4, MAFA, SDHA, FAT1, ASIC1, CKS1B, TRIM26, PITX3, CRYBA2, RITA1, AFF4, METTL25, TRAPPC3, LDLRAD4, CNOT1, LSM10,
SOX7, PLS1, CIPC, PPP2R5C, TRIM71, RPL5, TAP1, FBXO21, C14orf93, HMGN1, AMDHD2, TSPAN3, HS3ST5, URM1, OSGIN1, MN1, DNAAF8, PAICS, FAS, CCDC88A, GRHPR, MARK3, DDX5, BEND3, TDG,
TTC39C, TMEM165, RHOBTB3, GON4L, SLC27A1, CMTM3, DHRS12, RBM10, CBX6, TOX, ALKBH4, FHIP1B, TRIP6, FRAT1, PATZ1, NKX6-2, NFYC, GLIPR1, TRIM28, CLCN2, NFIC, TRBJ2-2, IRGQ, TTI1, UBA5,
PDLIM1, NELFCD, LPXN, MCF2L, ITPRIPL1, DLL1, C3orf86P, FAM234A, ATP5F1D, SMAGP, PTBP2, USP27X, POLR3E, SPART, HOOK1, AIRIM, RGS6, SSR1, INTS13, BIN3, AXDND1, DCAF4, LRFN2, CNTNAP2, AUP1,
FNIP2, TRAPPC4, CD274, COXFA4, PEX11G, PPFIA1, KDM7A, BRK1, DST, ZNF33A, TICAM1, LDHAL6A, INPP5E, OBSL1, ZMAT5, PPP1R13B, GPR158, COA3, CEP120, FAM89B, CELSR1, TNF, THEM6, TUBG1, DRC8,
CLK4, SLC12A6, CAPRIN2, ANKRD24, SRSF6, TSLIG3C, SNX9, FOXN3, KHDC4, PPA2, VPS13C, PCDH1, AGO1, DNMT1, ZBTB26, DUS3L, GRAMD2B, INSIG2, MDM4, PLAGL2, MACO1, KCNMB4, NF2, PSMA7, ATG16L1,
TP53I3, RABIF, GK5, CNNM4, SPMIP4, SCLY, RHBDD3, WBP2, PRSS8, USP35, TRPC4, LINC02694, DDX21, RAI14, RAPGEF6, TTYH3, POLK, SOX5, PRC1, APOBEC1, TTC3, ATP7A, FLCN, IL16, IFT25,
CEP55, PYGO2, WIZ, RPN2, NRIP3, SEMA4B, PXT1, BAG2, LPIN1, STX4, CERCAM, NADK, REEP3, DDX18, HS6ST1, SLC44A1, PDK2, DNAJB1, MED27, CHID1, MMP24OS, CBX4, CES3, EFEMP2, JMY,
ANKRD9, ZNF711, PKIG, TRIM24, ZNF721, C19orf47, CDK5RAP2, NETO1, PSEN2, MAN1C1, ARMC10, LEF1, SCOC, IFT57, RNASE4, MAF1, DEGS2, RFX1, LRFN5, PCYT1A, ENGASE, DGAT1, RUFY2, ATP5MC2, GNG4,
INTS5, ELOC, DTNBP1, SETDB2, TMEM131, TMEM80, CCDC8, SYNE2, GPNMB, GPRC5B, SEPTIN7, ZRSR2, H2BC11, TRMT61A, GFPT1, DCAF1, HAPSTR1, SMAD2, NRF1, SETD5, KSR1, PDIA5, BRF1, PIP5K1A, TRAF4,
ZDHHC2, LRBA, DENND4A, UVSSA, TPGS2, COX6B1, EPS8, PPP2R3B, MACROD1, DIRAS1, TRAPPC9, BKGD, NUS1, ELAPOR2, PTPN4, MTA3, CREB3, COL23A1, PTPN1, NUP43, MMP23B, RNH1, GTF3C4, MAP2, CNPPD1,
OSBPL3, DOK4, SRSF7, MRPS33, REXO2, CBX2, ITGB3, PRKCA, HEATR5A, NXPH3, MAZ, LTBP1, ADM, MARCHF3, CHCHD6, ZNF440, TNFRSF8, EIPR1, NAXE, WDR33, ZBTB7B, APOO, CYB5A, TOMM34, AKIRIN1,
SOCS4, ITSN1, CCDC121, RIT1, TEX13C, TRABD, GTPBP4, PTK2B, PAFAH1B1, POLA1, NUDT7, NT5C3A, ZFYVE19, EIF6, C21orf58, ARL15, OGFOD3, SPAG5, NUDT18, FOXN2, TCTN1, SLC33A1, REST, DNAAF6, CCDC57,
E4F1, SLC26A1, DYNC2I2, HUNK, MCMBP, SAC3D1, PHF2, AGTPBP1, CPTP, CYP11A1, CNTN5, ZNF600, ATRAID, OCIAD2, ITFG2, NECAB2, OFD1, QTGAL, YTHDC1, WDR38, CC2D1B, TWF2, RB1, CTDP1, IL4R,
RPL18A, STYX, IRF2BP2, TSTD2, TRIR, NME3, KDM1B, SLC30A9, MIMS1, NEO1, SNRPA1, SCN9A, SPN, SVIL, CCDC47, CFLAR, AP3S2, INSYN2A, DPF2, NIPBL, SS18L2, KIAA1328, NPR1, CPT2, PTGR2,
THAP4, CYP46A1, MRTFA, SECISBP2, MIP, SLC3A2, PITX2, RAD21, ST3GAL6, SND1, ATP6V1D, NDUFA10, MORF4L2, SLC35F5, TBXAS1, S100PBP, MLST8, RERE, FAM111B, LRRC42, STAP2, COA4, SKIL, CHMP7, PEX7,
CREB1, SFMBT1, SUN2, PRAG1, NMT2, HSF4, BLTP3A, MRPL27, EPN2, MEIS2, TGFB1, AP4E1, INTS4, SMKR1, HDGF, PIGX, ACOXL, FBF1, EXO5, MYO18A, MBD3, SF3A1, TMEM65, MMP19, RGS9BP,
BANK1, TUFT1, BTBD6, AKAP1, PRSS35, PNMT, TMEM41B, UNC79, ZBED8L, CCDC77, ARID3A, HMMR, RBMXL1, CTNND1, EGR3, MAP3K7, SURF6, TMEM135, PDGFA, EMC10, TSC2, LOC102723971, C1QBP, EPB41, PPIC,
C1orf232, RRAGD, ARL2BP, COX16, ZNF441, GUF1, SERP1, INAFM2, CBR3, CRISPLD1, PRKCZ, GPR137B, EEF1AKMT4-ECE2, GTF2H5, UCN, COP1, TRIM65, CPPED1, LAPTM4A, ZFP62, PPM1A, LNX2, LRRC75B, CD101, YTHDF2,
TBC1D1, PFDN4, TP73, COX11, YPEL2, RANBP9, TKT, NUDCD3, TSNARE1, PPFIA3, CKLF-CMTM1, CCNT2, SHQ1, EP400, ZFC3H1, PCNT, NCOR1, TOX4, RPS27, DERPC, SSBP4, MILR1, CHD7, WTIP, CFAP263,
EIF3H, EBF1, RUSC2, HTT, OTOP2, TLK2, CDCA2, LIPT1, ZNF780A, KIF7, SPRING, QSER1, FBRS, ZMYND15, IL6ST, PMPCA, MRPS5, IL1A, IL4I1, LRRC45, ZNF268, ARL14EP, TAF10, ETNK1, ATXN2,
PBRM1, HPDL, IL12A, SCAMP1, HSP90AB1, WNT1, RBIS, FASTKD1, SALL3, ACP6, EIF2D, UROS, RPRM, CFAP298-TCP10L, N4BP2L1, ELOVL4, PHF21B, ARHGEF39, LAMA5, ZBTB7A, EIF4EBP1, GSPT1, SLC2A4RG, SERPINE1, CHD9,
C19orf25, ZDBF2, CDHR2, RAB31, ONECUT1, APOM, GEMIN7, RAN, SNAPC5, ADPRS, TMSB10, PGGHG, IRS2, PWWP2A, SMURF1, ERI1, UHRF2, KXD1, CTDSP2, MINK1, SIDT2, CXXC4, GNG3, ZDHHC20, KIT,
TESC, QTRT2, AHCTF1, SENP3, WDR31, NBN, TSFM, ENTPD4, ITFG1, ZNF584, FGF11, SENP3-EIF4A1, RECQL5, RAB17, SHISA2, THOC2, VDAC3, CTSC, ZNF587, MTMR10, CASZ1, SLC9A6, ZBTB40, FAM120AOS, NEDD4L,
TMEM127, DUSP7, SLCO4A1, CMC1, TFB1M, PNPLA3, BAG1, KIAA0825, SCRT1, RAP2A, FER, RINL, P4HA2, TBL2, CDK19, RPS12, POLR2G, TRA2B, RMDN2, SLC15A4, DENR, GATAD2B, WWOX, ALDH5A1, C1orf74,
ABHD10, PDZD8, ZNF160, RNF157, CPAP, ADAP1, PPM1B, TLR6, OBI1, CEP192, UTP18, LRCH4, HEXIM1, HES3, SPRED1, UMAD1, GUK1, SOX18, TMT1B, FARP1, FBXO15, MYL9, USP45, MAN2B2, TPRA1,
LRCH3, ACIN1, IMPACT, STEAP1, POLA2, FRMD3, IQCF1, ZNF275, ABCC1, TMPPE, TPPP3, RIMS3, TSPAN5, ETFA, MTPN, MBTPS1, MTMR4, CLASRP, ZNF503, CHMP4A, ABCB9, PJVK, FAM193A, FGGY, HDGFL3,
REEP4, STAT1, GAA, KIF1B, GRSF1, C2orf15, C17orf100, AMPD3, C1RL, UACA, IRX2-DT, C14orf132, FAM131A, KPTN, DUSP21, MIEN1, PNKP, MVD, KAT7, PLPBP, LCLAT1, OXLD1, CYB561D1, RPL21, ELMO3,
ASH1L, SRPK1, B3GAT3, MALSU1, AGAP1, GAK, SEPTIN1, THAP9, TUT1, SLC25A30, GRIK3, PAOX, TTC23, TEX56P, TNFSF9, WASF1, C15orf61, PYGL, EMP3, NEDD9, HPCAL1, IGSF9, ATP6V1E2, RPS4X, ZNF830,
NXF1, CALCB, IL23R, BECN1, IMMP2L, GDPD5, PKP2, POC1A, H2AC12, MAP2K2, ADAT3, PROSER3, XPNPEP3, MTHFD2L, XPOT, KIAA1614, EXT1, PIK3R4, MAP4, SGTB, SLC7A8, CIAO2A, HCN4, TDRD7, MMP16,
CCDC102B, KBTBD11, MRPS6, PTPN22, TUBB6, MED31, ERLIN2, TRGV8, PRKAR1A, TNNC1, WNT11, C2CD4A, TMX4, SLC39A13, NCOA4, SNAP25, PLXNC1, HAUS3, HEPH, FGF22, STRN, NECAB3, WIPF2, TMEM221, AGPAT5,
SMAD6, PIK3AP1, PAFAH2, BMPR2, ZNF514, EFR3A, SLC75A1, EME2, ATG3, PIM1, TRIM69, GPR52, CA2, CWC22, C8orf88, GRHL1, CNOT7, ANKRD10, SMYD5, PRR5-ARHGAP8, SRCIN1, FBN1, FHIT, TEX30, MYO9B,
PANK3, FASTKD3, CIAO1, BBS4, PEAK1, SLC35E4, REL, PAXIP1, TNIP2, RIPK1, DOCK10, NCBP2AS2, EEF1AKMT1, ATP7B, MAPK11, MAPK1, MMS22L, ARMH4, CRACR2A, KCNAB3, GPATCH8, ZBTB9, CDA, ZNF250, ATG4C,
LONP2, ERCC5, TUBG2, SLC4A7, E2F6, SPRYD4, MED16, METTL4, DGKE, LRRC4, KDM6B, MGRN1, DTL, KPNA1, PARN, MORN4, EDC3, HAND1, TTLL9, P4HB, ABCB4, HYAL2, ELP2, ZNF318, DUSP5,
UBE2Q1, KCNJ4, SLAIN2, TMEM160, ANKRD26, UGDH, GDPD3, WDR4, SERF2, SPTA1, TFE3, C17orf113, SNX12, MTHFSD, GABRR3, CALM2, NQO1, LHX3, HENMT1, CCNL1, FBXO6, CHSY3, ZNF83, LUC7L2, AFG3L2,
ACTR3, PDE6H, CLPX, MSI1, MLF2, CFAP68, TRIM27, INPPL1, SMIM14, DAP, CDC42, TBC1D24, DNASE2B, TXNRD3, RRP12, NFE2L3, CBLL1, UBE2E3, SDE2, JKAMP, TMEM18, TBC1D15, DTYMK, H6PD, PMEL,
AAMDC, KRTDAP, PATL1, RWDD4, DARS2, CREBZF, CEBPB, SUPT3H, C11orf98, RASA1, TRIM39, AMOT, MAPK12, CXCL12, HMGA1, NIF3L1, RPF1, MRPL2, VPS8, INAFM1, KCNK5, TRBJ2-3, TMEM256-PLSCR3, DERL1, NCOA1,
ABTB3, SUV39H2, OLIG3, PRTFDC1, TMEM179B, H2BC21, TNFRSF13C, NXNL2, BBOF1, SERAC1, BTBD3, MMACHC, ANLN, NFATC1, CPM, TBCB, DYNLT2B, MBOAT7, CDKN2A, SNRPB2, IPO11, JADE1, MYO1D, ZNF582, DRC3,
TEX38, PHRF1, PABPC1, ST6GALNAC6, ENOX1, UBE2F, GNS, DYRK2, IFT54, ARVCF, ZNF587B, RACK1, TJP3, ZNF395, KPNB1, LLGL1, FOXI3, POGLUT2, CBX7, PHLDA2, SLC52A3, NEK4, RAB7A, ZNF671, TMBIM6,
CELF1, NR3C1, TTC31, CHRNA5, PI3, ZNF709, EDEM1, KCNK12, SUSD3, VANGL2, SAMD4B, ZNF763, MT1X, FBXO11, ATF3, PRPF8, NME2, VASH2, SLC25A11, ZNF799, DPH6, SCAMP4, ZNFX1, SNED1, IQSEC1,
NDUFB6, RASSF1, DNAJC28, ZNF646, APTX, ALOX12B, QTMAN, NUP98, ZSWIM1, B3GNT9, TRIB1, ICAM5, CNOT4, HIGD1A, CDC42SE2, PAPSS1, ZZZ3, ATN1, PPM1H, EIF2S1, MCEE, MRPL28, CANT1, ACTB, NFXL1,
PLEKHA3, ATP5F1E, PIMREG, HSPA14, BLOC1S2, NRARP, ATP2B1, C5orf15, TMEM74B, KIAA0513, MYL12B, HMBOX1, GNPDA2, FAM50A, TRAPPC2, FAR1, SRRM5, RAP2B, CLIC4, TRAF1, NAA25, SUGP1, SLC9D1, SPATA1, MED21,
MSRB1, AP3M2, MRPS21, RNF38, ZBTB46, GNA11, CALHM6, SLC8B1, RPN1, ADAM23, UBE2L5, GSTP1, SLX4, DEAF1, SPMAP2L, ZER1, TMSB4X, PRP4K, MYRF, CAMSAP2, MACROD2, STRBP, GLIPR2, MTIF3, NR1D1,
IFRD2, PPME1, PUSL1, WDR54, GADL1, ZNF781, ARHGEF16, C6orf47, SF3B6, MRTFB, PLEKHO2, EFNA4, NEUROG3, TMCO1, MYLK2, SPOP, YWHAB, ISYNA1, ANKRD54, SAR1A, HSBP1L1, PDS5A, ZNF613, DNAJC30, TNRC6C,
RBX1, CEP350, LSM5, SAMM50, KLHL27, ABCC10, ITGAE, FOXE1, JMJD4, AREG, RCN1, LPAR1, CMIP, WDR18, RUNX1T1, TMEM82, WWC3, TEX264, LOXL3, PHF23, MYH11, LINC03042, CCDC86, BCL10, ORC6,
DMGDH, C7orf25, ATP6AP1, USP36, ADAMTS17, SUSD1, TRNAU1AP, RREB1, SMIM39, E2F4, BLVRB, TUBB4B, SH3GLB1, TMIE, RPA2, STT3B, CCND3, ABHD15, ATP2A2, SV2C, ASB6, CHML, ZFP90, TRPC4AP, GALT,
GBE1, WDR13, TULP4, PRDM4, C2orf92, NME4, LIG3, ASB9, SAMD14, KATNIP, CAMSAP1, ACVR2A, SLC41A3, VEGFA, AGFG2, PDHA1, CLDN16, NECTIN2, NDUFB9, BPNT2, ZNF524, PHGDH, PLK2, TP53I13, NHLRC1,
MELTF, CFAP298, TAF4B, HIRA, TMED7, BTBD9, GNAL, USP6NL, RPP14, GABRB1, KCTD1, MAGI3, NUP85, BAP18, IFIT2, SPRYD3, SRI, THAP10, CHMP1B, KNSTRN, SOD1, GPR176, PHF5A, POLR2L, NKAIN4,
MTTP, ABI1, REV3L, CALR3, GSDMC, MTNAP1, ERBIN, MITD1, NIPA2, STARD3NL, MAP3K5, METAP1D, KITLG, HNRNPF, HSD3B7, SBK1, KDM5A, PCYT2, ESYT1, CRIP3, EMSY, ABR, MBOAT2, SMARCAD1, TLE1,
GTF2A1, MMRN2, SMIM22, MS4A1, GCSAML, TUSC2, RDX, RABGGTA, PCLAF, RAP1GAP2, PAK5, BTBD1, FOXO3, RNPEP, ATP2A3, NGLY1, EIF4ENIF1, TSC22D1, TM9SF4, BCDIN3D, ETS2, ZFAND2A, LSS, HCN3, MRC2,
MRPL52, AVL9, LMBR1, MPHOSPH10, SLC19A1, CCDC106, RBM20, PALM2AKAP2, TMEM107, RNF212, SMPD2, OTUD1, STXBP3, EIF4B, CDC25B, SIRT6, BCL7A, HDHD5, NUBPL, TPST2, ERGIC2, WIPF1, NRN1, SFXN2, MAD1L1,
MKRN2, SPATA24, BICRA, CD40, GIN1, KCNAB1, PIERCE2, ATP5MC1, RABL2B, CDC42BPA, IL1RAP, ZC3H11D, YDJC, ATP5MG, ZNF324, SLC35E1, WDR77, MAPK1IP1L, RSRC1, SLC46A3, CLASP2, ST7, RAB3A, SRXN1, PHB1,
SERTAD3, HOXB3, FNDC3B, AREL1, PEAR1, ZSWIM4, TM4SF5, AKAP10, IRF8, RAB1A, R3HDM2, CLEC19A, VPS72, ZDHHC23, COL13A1, CCDC186, ZNF345, SH3BP1, KDELR1, BRD10, TCEANC, MPHOSPH9, SULF2, COMTD1, TUBGCP5,
ANK2, B3GNT2, NPL, BBX, NCAPG, NUGGC, AP2A2, APMAP, KIF27, POU6F1, PTTG1IP, NOXA1, TTC19, SERINC5, RPL27, NPRL2, ELAC1, CRLF1, TDH, MCAT, SAPCD2, HHIP, KHSRP, RAB15, SDC3,
SIRT7, C1orf116, MKKS, CCND2, DTD1, IBA57, MAP2K5, AMBRA1, DYNC1I2, FSCN1, GGH, NEK1, ZFAND5, CEP57L1, RAB8B, AGTRAP, CLBA1, TATDN3, ANKRD17, ATP9A, WDR55, ANKFY1, ICE1, TTC13, CD151,
ANP32B, TMEM263, DNAJC11, MC1R, MAVS, FBXL18, MYCN, PCBP4, DSG2, SLC9A8, CLINT1, C6orf120, FAM124B, HAGH, ITGB4, MANBAL, C2CD5, HMOX2, ANO10, MOSPD2, VPS52, CSK, HLX, PRMT5, ASCC2,
PDPR, PTGES, PMM2, SSB, FIBP, DBNDD1, ANKRD13C, NT5C, SH3BGRL2, ASXL1, CCNQ, RBM28, PRDM1, ZNF490, SOX2, NIT2, FAM133B, HOXD8, MARVELD2, TMEM59L, CTCF, CBARP, LOC100505841, TRBJ2-5, BBS10,
WNT7B, GRHL2, NR6A1, PLXDC1, L3HYPDH, MICOS10, TMCO6, SMIM30, MSL2, KCNK6, SDK1, C5orf67, ROR1, ANGPTL6, ATF7IP, SLFN11, FXYD2, SV2B, FAM76B, DNAH11, ZFYVE16, ALG1, PLEKHJ1, TIGIT, PLEKHA8,
RBM14, TXN2, P2RX2, SAE1, PHF20L1, ZNF48, FTL, TOMM6, RFX3, LRRC20, PLEKHH3, AZIN1, SIAH2, EXOSC2, GTF2H1, TBK1, FBXO24, DDX11, CCDC126, NR4A2, STARD5, PTGR3, COQ8B, IRX4, KCTD17,
UTP11, ARID4A, ETFBKMT, KCTD15, COPG2, CCDC59, NCAM1, TAF1C, SIPA1L1, ZNF219, RFC2, DAXX, VTA1, PPP4R3A, HHAT, PDCD11, FAM220A, SLC4A2, LSP1, SIX4, SMAD1, GLS2, COPZ1, CHURC1, MASTL,
MTBP, XRCC3, F2RL2, CTXN1, CFAP410, TXNIP, NAF1, PFN4, DEDD, POMT2, PPFIBP1, PNPLA6, NPM1, RSU1, ZNF225, CACYBP, NLRP1, MTCL2, CD109, RBM8A, SLC43A1, CPXM2, ABCA3, ZNF571, PIDD1
